Organism: Homo sapiens
Source: Harmonizome dataset GO Biological Process Annotations 2015
Set type: biological process

Genes (29):
- ABHD5 (abhydrolase domain containing 5, lysophosphatidic acid acyltransferase)
- AGPAT1 (1-acylglycerol-3-phosphate O-acyltransferase 1)
- AGPAT2 (1-acylglycerol-3-phosphate O-acyltransferase 2)
- AGPAT3 (1-acylglycerol-3-phosphate O-acyltransferase 3)
- AGPAT4 (1-acylglycerol-3-phosphate O-acyltransferase 4)
- AGPAT5 (1-acylglycerol-3-phosphate O-acyltransferase 5)
- GNPAT (glyceronephosphate O-acyltransferase)
- GPAM (glycerol-3-phosphate acyltransferase, mitochondrial)
- GPAT2 (glycerol-3-phosphate acyltransferase 2, mitochondrial)
- GPAT3 (glycerol-3-phosphate acyltransferase 3)
- GPAT4 (glycerol-3-phosphate acyltransferase 4)
- GPD1 (glycerol-3-phosphate dehydrogenase 1)
- GPD1L (glycerol-3-phosphate dehydrogenase 1 like)
- LCLAT1 (lysocardiolipin acyltransferase 1)
- LPCAT1 (lysophosphatidylcholine acyltransferase 1)
- LPCAT4 (lysophosphatidylcholine acyltransferase 4)
- PLA2G10 (phospholipase A2 group X)
- PLA2G12A (phospholipase A2 group XIIA)
- PLA2G1B (phospholipase A2 group IB)
- PLA2G2A (phospholipase A2 group IIA)
- PLA2G2D (phospholipase A2 group IID)
- PLA2G2E (phospholipase A2 group IIE)
- PLA2G2F (phospholipase A2 group IIF)
- PLA2G4A (phospholipase A2 group IVA)
- PLA2G4D (phospholipase A2 group IVD)
- PLA2G5 (phospholipase A2 group V)
- PLD1 (phospholipase D1)
- PLD2 (phospholipase D2)
- SLC27A1 (solute carrier family 27 member 1)

Set: phosphatidic acid metabolic process
The chemical reactions and pathways involving phosphatidic acid, any derivative of glycerol phosphate in which both the remaining hydroxyl groups of the glycerol moiety are esterified with fatty acids. (Gene Ontology, GO_0046473)
Link: http://amigo.geneontology.org/amigo/term/GO:0046473
